Organism: Homo sapiens
Source: miEAA, NPInter mature

microRNAs (6):
hsa-miR-766-3p, hsa-miR-505-3p, hsa-miR-138-1-3p, hsa-miR-93-3p, hsa-miR-10b-3p, hsa-miR-1291

microRNA set: PPP1R13B
